Organism: Homo sapiens
Source: Harmonizome dataset TISSUES Curated Tissue Protein Expression Evidence Scores
Set type: tissue
Association: protein-tissue associations by integrating evidence from manual literature curation
Measurement: association by literature curation

Genes (22):
ACE2, ADGRG6, ANPEP, APOH, AZGP1, CP, FCGBP, GGT1, HPX, IGHA1, IGHA2, IGHG2, JCHAIN, LCN2, LGALS3BP, ORM1, ORM2, PIGR, SERPINA1, SERPINC1, TF, VNN1

Set: bile
A fluid secreted by the liver and poured into the small intestine via the bile ducts. Important constituents are conjugated bile salts, cholesterol, phospholipid, bilirubin diglucuronide, and electrolytes. Bile is alkaline due to its bicarbonate content, is golden brown to greenish yellow in color, and has a bitter taste. Bile secreted by the liver is concentrated in the gallbladder. (BRENDA Tissue and Enzyme Source Ontology, BTO_0000121)
